microRNA set: TIMM8A
Species: Homo sapiens
Database: miEAA, NPInter mature

microRNAs (14):
hsa-miR-101-3p, hsa-miR-133a-3p, hsa-miR-133b, hsa-miR-139-3p, hsa-miR-144-3p, hsa-miR-185-3p, hsa-miR-299-3p, hsa-miR-3158-3p, hsa-miR-4283, hsa-miR-4301, hsa-miR-493-3p, hsa-miR-545-3p, hsa-miR-569, hsa-miR-885-3p
